# RL_HAEMATOPOIETIC_AND_LYMPHOID_TISSUE

Organism: Homo sapiens
Source: Harmonizome dataset CCLE Cell Line Proteomics
Set type: cell line
Association: gene-cell line associations by differential expression of genes across cell lines
Measurement: protein expression by mass spectrometry

Diffuse Large B-Cell Lymphoma, NOS cell line (Cancer Cell Line Encyclopedia)

Genes (362):
H6PD MAPK13 PTP4A2 CDC42BPA VSIR MORF4L2 NAGPA TMTC3 SDC4 PKLR MTHFD1L TM7SF3 SIRPA CHCHD6 KIF21A KAT7 TPM2 SNRPB2 NCAPG2 LRP6 ZKSCAN8 ATP12A DSG2 ZNF217 CPT1A
SFT2D2 AFF1 PATZ1 CTDP1 CD44 EHD3 CRMP1 SBF1 RPS25 TOM1L2 RMP64 MBD1 ARL4C DPEP1 USP24 ZBTB7A POFUT2 DNAJA4 SENP3 PDLIM7 CRNKL1 YIF1B WDR45 WASHC2C BRD3
FN3K MICALL2 CRTAP ZC3H7A SVIL PTPRF ALG6 NRIP1 MINPP1 STOM ATP13A2 FKBP5 TNFAIP8 MFN2 AGFG2 SYNPO TRAPPC5 SLC38A1 ARHGAP31 TAOK1 CBFA2T3 ZDHHC20 PDLIM4 VAPA SMARCB1
RAB11A ENO3 WDSUB1 ARHGEF11 FITM2 HOMER3 OS9 TMBIM6 PIN1 SAE1 FRMD4A SECISBP2L AIMP2 TMEM135 AP3D1 TECR SPATA20 PLOD1 SYNJ2BP DDB2 MYO1D BACC1 MID1 PARP2 LGALSL
TNFSF13B UQCRC1 SIGIRR LLGL1 KLC4 NMRAL1 FN3KRP TOR4A PTPN12 PLD2 CEP112 FILIP1 SH3BP2 ADIPOR1 FANCA SCML2 MCM2 PPP1R12A FRMD8 TRIM24 NFX1 ARHGAP32 METAP2 GOLGA1 ARSA
PSMC6 RUNDC1 BIN1 FIP1L1 COL5A1 EML1 ZC3HAV1 NSL1 SCAND1 CENPB TRIM27 LMNA UBE3C COBLL1 ASAP2 GTF2I MYLK ANGEL2 CDK12 MYH10 AAAS SYNE1 MAPK6 SORBS2 TSC22D1
QSOX1 PRKAA1 FAM89A PCYOX1 PIGS ABHD10 NRDE2 PDCD11 MED12 TGFBI WDR87 ENSA SPTLC2 HEATR1 IVNS1ABP AGFG1 MLYCD CMSS1 PRKAG2 VPS52 YWHAE MTERF3 VAMP4 QDPR NSD1
PLXNB1 BUD31 NECTIN2 HPS6 KRT17 SRSF1 TRIO STX6 SAFB YTHDC1 CCNB2 PIK3R4 PTPRE MRPS31 PRDX2 RANGAP1 ZNF207 ATP1A1 IFT52 PIK3C2A OPTN SCN11A IPO5 XPO1 CD276
C1orf226 TARS2 MRPS12 PRMT9 ANXA5 EEF1D COQ7 RGS3 NQO2 NPC1 LRRC45 RRAGD SERBP1 DMXL2 CLINT1 ACTN4 MCM8 DIPK2A RPS10 FHL3 PAM THUMPD1 CANX PSMC1 GOLM2
TCEAL4 SNX15 CUX1 TEAD4 FLT4 NHERF2 ANAPC5 CRELD2 MRPL24 ZSCAN26 PDSS1 ZCCHC17 ANAPC10 SMPDL3A PDAP1 SMAD3 SLC30A1 GLOD4 ST7 SLC27A2 ELAVL1 OSTF1 PGM2L1 CD9 MFSD1
DPM3 NUCLEOLIN KRT35 ITGA5 CSRP2 KIF1C KHSRP NDUFB9 ANKRD28 FUBP3 PNMA1 ARID2 IGFN1 ESRP1 ZNF146 AK4 FHL2 C6orf132 TEX264 NME2 PCNX3 RAB5B ADAMTSL4 HOGA1 PPIB
PRDX6 LRRC40 VPS29 ZBTB35 MOGS TRIP6 PDP1 EHF SYS1 RPL24 PDIA5 ZBED4 HNMT CTSH EPB41L1 CRBN UBA6 SPRYD7 ASH1L PPM1H MICAL2 HOXB9 STAM CARMIL1 DCXR
CEP170B MRPS24 MPLKIP MAP4 HEXIM1 SMOC1 DENND3 HCK FCHO1 CPNE7 PITX1 SNRPB CNPY2 ULK3 PRRC2A ZC3HAV1L MTRR PPP1R21 PI3 SPTAN1 PALD1 MRPS2 NOA1 RPL34 RNF2
BCAR3 NOP2 AAK1 TRIP10 ACOT9 UCK2 PRDX3 SCAMP3 BCR DAXX NCLN EEF1A1P5 L1CAM PHYH FRK ACSS3 MIA2 GEMIN4 STXBP6 TRMT61B MRPS5 DNAJB11 KIF5B DHX32 COLGALT1
PREB TJP2 TOR1AIP1 GALNT10 TNIP1 HSPA8 NOVA1 RABGAP1 GSTM3 MTMR14 RPS6KA2 HNRNPA2B1

Link: https://depmap.org/portal/cell_line/RL_HAEMATOPOIETIC_AND_LYMPHOID_TISSUE
